Organism: Mus musculus
Source: miEAA, miRTarBase mature

microRNAs (1):
- mmu-miR-155-5p

microRNA set: SOCS1
